Organism: Gallus gallus
Source: Gene Ontology annotations
Aspect: molecular function
Evidence codes: IEA electronic annotation

Genes annotated directly: enables, IEA (7):
ACAT1 ADPRH DRG1 GTPBP3 KCNA4 PDXK PKLR

GO term: potassium ion binding
Binding to a potassium ion (K+).
Identifier: GO:0030955
Synonyms: K ion binding
Parent terms: is a alkali metal ion binding
